htr2b
Homo sapiens, Harmonizome dataset GeneRIF Biological Term Annotations

5-hydroxytryptamine (serotonin) receptor 2B, G protein-coupled. This gene encodes one of the several different receptors for 5-hydroxytryptamine (serotonin) that belongs to the G-protein coupled receptor 1 family. Serotonin is a biogenic hormone that functions as a neurotransmitter, a hormone, and a mitogen. Serotonin receptors mediate many of the central and peripheral physiologic functions of serotonin, including regulation of cardiovascular functions and impulsive behavior. Population and family-based analyses of a minor allele (glutamine-to-stop substitution, designated Q20*) which blocks expression of this protein, and knockout studies in mice, suggest a role for this gene in impulsivity. However, other factors, such as elevated testosterone levels, may also be involved. [provided by RefSeq, Oct 2011] (NCBI Entrez Gene Database, 3357)

Set type: biological term
Association: gene-biological term associations from literature-supported statements describing functions of genes
Measurement: association by literature curation

Genes (2):
HTR2B, HTR7
